GO term: pyrimidine ribonucleotide metabolic process
Species: Mus musculus
Database: Gene Ontology annotations
Description: The chemical reactions and pathways involving a pyrimidine ribonucleotide, a compound consisting of nucleoside (a pyrimidine base linked to a ribose sugar) esterified with a phosphate group at either the 3' or 5'-hydroxyl group of the sugar.
Identifier: GO:0009218
Synonyms: pyrimidine ribonucleotide metabolism
Parent terms: is a pyrimidine nucleotide metabolic process; is a ribonucleotide metabolic process
Child terms with annotated genes: pyrimidine ribonucleotide biosynthetic process (23); pyrimidine ribonucleotide catabolic process (13); CMP metabolic process (11); CTP metabolic process (18); TMP metabolic process (3); UDP metabolic process (9); UMP metabolic process (16); UTP metabolic process (11); CDP metabolic process (2)
Aspect: biological process
Evidence codes: IEA electronic annotation

Genes annotated directly (1):
- Cda (cytidine deaminase): involved in, IEA

Further genes annotated to more specific terms (33):
- Entpd7 (ectonucleoside triphosphate diphosphohydrolase 7)
- Upp1 (uridine phosphorylase 1)
- Uck2 (uridine-cytidine kinase 2)
- Ctps2 (cytidine 5'-triphosphate synthase 2)
- Nme4 (NME/NM23 nucleoside diphosphate kinase 4)
- Upp2 (uridine phosphorylase 2)
- Nt5c (5',3'-nucleotidase, cytosolic)
- Dpyd (dihydropyrimidine dehydrogenase)
- Nme6 (NME/NM23 nucleoside diphosphate kinase 6)
- Nme7 (NME/NM23 family member 7)
- Entpd6 (ectonucleoside triphosphate diphosphohydrolase 6)
- Nme2 (NME/NM23 nucleoside diphosphate kinase 2)
- Ctps1 (cytidine 5'-triphosphate synthase 1)
- Upb1 (ureidopropionase, beta)
- Nt5c3 (5'-nucleotidase, cytosolic III)
- Cmpk1 (cytidine/uridine monophosphate kinase 1)
- Nme3 (NME/NM23 nucleoside diphosphate kinase 3)
- Dhodh (dihydroorotate dehydrogenase)
- Uprt (uracil phosphoribosyltransferase)
- Nt5m (5',3'-nucleotidase, mitochondrial)
- Dck (deoxycytidine kinase)
- Ak3 (adenylate kinase 3)
- Nme5 (NME/NM23 family member 5)
- Nme9 (NME/NM23 family member 9)
- Ak9 (adenylate kinase 9)
- Dpys (dihydropyrimidinase)
- Cad (carbamoyl-phosphate synthetase 2, aspartate transcarbamylase, and dihydroorotase)
- Entpd5 (ectonucleoside triphosphate diphosphohydrolase 5)
- Uckl1 (uridine-cytidine kinase 1-like 1)
- Entpd4 (ectonucleoside triphosphate diphosphohydrolase 4)
- Umps (uridine monophosphate synthetase)
- Uck1 (uridine-cytidine kinase 1)
- Nme1 (NME/NM23 nucleoside diphosphate kinase 1)
